Organism: Homo sapiens
Source: Gene Ontology annotations
Aspect: biological process
Evidence codes: IDA direct assay; TAS traceable author statement

Genes annotated directly (2):
- SLC16A8 (solute carrier family 16 member 8): involved in, TAS PMID:10493836
- SLC5A8 (solute carrier family 5 member 8): involved in, IDA PMID:14966140; IDA PMID:15090606; IDA PMID:16805814; IDA PMID:17526579

Further genes annotated to more specific terms (6):
ACACB EMB SLC16A1 SLC16A3 SLC16A7 SLC5A12

GO term: lactate transport
The directed movement of lactate into, out of or within a cell, or between cells, by means of some agent such as a transporter or pore. Lactate is 2-hydroxypropanoate, CH3-CHOH-COOH; L(+)-lactate is formed by anaerobic glycolysis in animal tissues, and DL-lactate is found in sour milk, molasses and certain fruit juices.
Identifier: GO:0015727
Parent terms: is a monocarboxylic acid transport; is a organic hydroxy compound transport
Child terms with annotated genes: lactate transmembrane transport (8)
